Organism: Mus musculus
Source: Enrichr library MGI Mammalian Phenotype Level 4 2024
Set type: genes associated with a phenotype
Resource: http://www.informatics.jax.org/

Genes (30):
Pkd2l2, Akap9, Scnn1b, Bhlhe40, Slc24a4, Sbno1, Nubp2, Dnajc17, Bbs5, Lbp, Ferry3, Lepr, Gosr2, Gsdme, Duoxa2, Afmid, Pex3, Glra2, F2, Cib2, Abcb11, Rab5c, Fam53b, Myt1l, Gck,
Plekhg1, Plac9, Cyb561, Sirt4, Irak1

Gene list: Increased Circulating Fructosamine Level MP:0010087
